Conventional dendritic cell 1(cDC1), Kidney
Homo sapiens, CellMarker 2.0

Papers: Kidney dendritic cells: fundamental biology and functional roles in health and disease. Nature reviews. Nephrology 2020 (PMID 32372062) | Identification of kidney injury released circulating osteopontin as causal agent of respiratory failure. Science advances 2022 (PMID 35213222)
Tissue: Kidney
Condition: normal

Marker genes (6):
- CLEC9A (C-type lectin domain containing 9A): review (PMID 32372062)
- ITGAE (integrin subunit alpha E): experiment (PMID 35213222)
- ITGAX (integrin subunit alpha X): review (PMID 32372062)
- MHC class I: review (PMID 32372062)
- THBD (thrombomodulin): reported as CD141; review (PMID 32372062)
- XCR1 (X-C motif chemokine receptor 1): review (PMID 32372062)
